Organism: Homo sapiens
Source: miEAA, GO Annotations indirect mature

microRNAs (123):
- hsa-miR-5685
- hsa-miR-100-5p
- hsa-miR-4517
- hsa-miR-6843-3p
- hsa-miR-335-5p
- hsa-miR-1181
- hsa-miR-887-5p
- hsa-miR-34a-5p
- hsa-miR-155-5p
- hsa-miR-26b-5p
- hsa-miR-512-5p
- hsa-miR-4488
- hsa-miR-5195-5p
- hsa-miR-6821-5p
- hsa-miR-431-5p
- hsa-miR-5196-5p
- hsa-miR-578
- hsa-miR-504-5p
- hsa-miR-6791-5p
- hsa-miR-6882-3p
- hsa-miR-4292
- hsa-miR-601
- hsa-miR-3671
- hsa-miR-30a-3p
- hsa-miR-19b-3p
- hsa-miR-6788-5p
- hsa-miR-497-3p
- hsa-miR-4639-5p
- hsa-miR-4644
- hsa-miR-548g-5p
- hsa-miR-1286
- hsa-miR-148b-3p
- hsa-miR-3689b-3p
- hsa-miR-320e
- hsa-miR-30e-3p
- hsa-miR-148a-3p
- hsa-miR-486-5p
- hsa-miR-204-3p
- hsa-miR-6731-5p
- hsa-miR-196b-3p
- hsa-miR-22-3p
- hsa-miR-122-5p
- hsa-miR-6780a-5p
- hsa-miR-511-3p
- hsa-miR-223-5p
- hsa-miR-335-3p
- hsa-miR-30c-1-3p
- hsa-miR-33a-5p
- hsa-miR-218-5p
- hsa-miR-1237-5p
- hsa-miR-548aw
- hsa-miR-561-3p
- hsa-miR-367-5p
- hsa-miR-15a-5p
- hsa-miR-135a-5p
- hsa-miR-486-3p
- hsa-miR-6779-5p
- hsa-miR-6846-5p
- hsa-miR-1273h-5p
- hsa-miR-92a-1-5p
- hsa-miR-4436a
- hsa-miR-30d-3p
- hsa-miR-577
- hsa-miR-8085
- hsa-miR-205-5p
- hsa-miR-1468-3p
- hsa-miR-4276
- hsa-miR-6848-3p
- hsa-miR-1-3p
- hsa-miR-4727-3p
- hsa-miR-185-5p
- hsa-miR-4697-5p
- hsa-miR-6507-3p
- hsa-miR-1264
- hsa-miR-33b-5p
- hsa-miR-30b-3p
- hsa-miR-526b-5p
- hsa-miR-3147
- hsa-miR-4646-5p
- hsa-miR-1226-5p
- hsa-miR-548f-5p
- hsa-miR-4747-5p
- hsa-miR-190a-3p
- hsa-miR-132-3p
- hsa-miR-649
- hsa-miR-548aj-5p
- hsa-miR-512-3p
- hsa-miR-206
- hsa-miR-5000-3p
- hsa-miR-105-5p
- hsa-miR-3689c
- hsa-miR-152-3p
- hsa-miR-27b-5p
- hsa-miR-548x-5p
- hsa-miR-4480
- hsa-miR-6732-3p
- hsa-miR-203a-3p
- hsa-miR-208b-5p
- hsa-miR-556-5p
- hsa-miR-133a-3p
- hsa-miR-4690-3p
- hsa-miR-607
- hsa-miR-1229-3p
- hsa-miR-30c-2-3p
- hsa-miR-19a-3p
- hsa-miR-6848-5p
- hsa-miR-8485
- hsa-miR-31-5p
- hsa-miR-9-5p
- hsa-miR-5011-5p
- hsa-miR-455-3p
- hsa-miR-320a-3p
- hsa-let-7c-3p
- hsa-miR-7853-5p
- hsa-miR-1277-5p
- hsa-miR-4425
- hsa-miR-208a-5p
- hsa-miR-6165
- hsa-miR-6878-5p
- hsa-miR-23b-3p
- hsa-miR-769-3p
- hsa-miR-3689a-3p
- hsa-miR-4306

microRNA set: osteoclast development (GO:0036035)
